Organism: Gallus gallus
Source: Gene Ontology annotations
Aspect: biological process
Evidence codes: IEA electronic annotation

Genes annotated directly (1):
- PAOX (polyamine oxidase): involved in, IEA

GO term: positive regulation of spermidine biosynthetic process
Any process that activates or increases the frequency, rate or extent of spermidine biosynthetic process.
Identifier: GO:1901307
Synonyms: activation of spermidine anabolism; activation of spermidine biosynthesis; activation of spermidine formation; activation of spermidine synthesis; positive regulation of spermidine anabolism; positive regulation of spermidine biosynthesis
Parent terms: is a positive regulation of biosynthetic process; is a positive regulation of amine metabolic process; is a regulation of spermidine biosynthetic process
Regulates: positively regulates spermidine biosynthetic process
